Organism: Homo sapiens
Source: GenCC gene-disease validity submissions

Genes (1):
- BBS1 (Bardet-Biedl syndrome 1): definitive (autosomal recessive, ClinGen) PMID:12118255 PMID:17574030

Disease: BBS1-related ciliopathy
Identifier: MONDO:1040043
